Organism: Homo sapiens
Source: ChEA3 tissue library, all tissues
Content: genes co-expressed with the factor in samples of this tissue

Co-expressed genes (300):
SYCP2, MTHFD2P1, GRB7, WWP1, UNC5D, TRPS1, SLITRK6, PCDHB1, TULP4, DCUN1D3, PCNX2, SULT1A1, CDKL1, ZNF66, GPATCH2, VPS13B, PDGFA, ZNF252P, USF3, TNRC6B, GALK2, TRIM72, GBP1P1, HMGN1P14, PCMTD2,
PGAP3, N4BP2L2, PARD6B, LRRC37A, CHD6, PTEN, SNX16, MYO3B, ZNF264, ADNP, PGBD4, PRR15L, EFR3B, PATJ, UBTFL9, SCUBE1, VCPIP1, SFT2D2, ZBTB37, RNASEH2B, ARFGEF2, SNX13, HCAR1, GPR85, CARMIL1,
MPV17L, TTI2, ZNF689, RP11-93O17.2, CEP350, TTC39C, RPGRIP1, ADCYAP1, ERBB2, RAB3D, MDM4, SFI1, SUZ12P1, PPM1N, ZBTB20, SLC30A7, MARVELD2, PHC3, CHST5, NAALADL2, INS, CACNA1A, MGA, HNRNPA1P54, HTR1F,
ZNF483, MTRNR2L1, PDS5B, ARIH1, SAMD12, VPS13C, WASHC5, CACNA1D, CCDC125, ZNF397, ZNF844, BIRC6, HELB, GPLD1, MIA2, RP11-10O17.1, ALG14, RASEF, NEUROD1, BROX, ANO5, SENP2, CD47, AAK1, GPR35,
FAM76A, MTRNR2L10, EMX2, RPS2P45, RP11-43P5.1, ACADSB, RPS3AP46, GSTO2, GAN, TAF8, KIAA1328, SPOP, NDUFAF6, ABC7-42418200C9.1, G6PC2, BCAS4, MAP3K2, EXOSC6, TTC19, PPIAL4G, MIGA1, GABPB2, SLC35A3, HELZ, HOOK3,
GDAP2, ASB3, HOMER2, RAB33B, KMT2C, MBD5, PPARA, AP000769.1, ZNF688, PIAS1, UBN2, ZNF578, ZBTB25, KLLN, CNR2, GCC2, CATSPER2, MTRNR2L8, SERAC1, AKAP9, DZANK1, RP11-113I24.1, RP11-350G24.2, CSKMT, ZNF33A,
NDUFB1, MBOAT2, TET2, WDFY3, GOLGB1, ATP9B, MTRNR2L6, RPAP2, DMAC1P1, SLC25A16, UBE2W, GCNT4, RHD, RNF152, ZNF320, PALS2, SLC30A4, RAD52, DUSP19, RIPOR2, ZNF471, NUGGC, PSCA, BLTP1, NAIP,
GPR155, NCOA1, NHSL2, LCOR, SORL1, ZNF431, DPP6, EML6, TSPYL1, FSIP2, GRAMD4P3, ADAMTSL3, ZNF451, SLC25A48, BMP8B, SULT1B1, SYT14, SSH2, TMEM33, RSKR, RGS9, NHLRC2, IL17REL, ZNF101, TTLL5,
TTC39B, ZBTB8B, KSR2, RC3H1, FMR1, MBOAT1, SBF2, FTO, MGAT4A, RCAN3, UBR2, TTC39A, ZC3H6, XRN1, STX17, FGF8, ERO1B, RPS6KA5, HERC1, MPZL3, RRAGD, ARFGEF3, ADRB1, NIFKP4, SNX27,
LYST, RP11-153M7.3, SCAPER, ZNF891, TTC7B, EMP2, ARID1B, CREBRF, SYNE2, ZNF26, CNKSR2, LONP2, PIAS2, FAM228B, DOP1B, ABCC8, HSP90AB7P, KAT6A, RP4-673D20.3, USF1, FAR2P2, CA5B, ZNF557, LINC02210, FGF18,
NEDD4, ZNF442, XYLT2, PCMTD1, FBXO48, ZNF761, ATM, RP11-124L9.2, ZNF382, PFKFB2, MS4A2, CPEB1, GRHL2, KANSL1L, MOGAT3, RP11-503N18.5, TMEM154, SLC4A8, ATXN7, DENND4C, RICTOR, GPALPP1, FRK, OLA1P3, SHISA9,
KRTAP5-4, DOCK7, INO80D, MCF2L2, SIGLEC8, ANKRD44, WNT3, SIX3, CEP43, MTRNR2L12, TTC3, AC083899.1, NLRP12, RAB12, DMXL1, DUSP16, TP53INP1, DMAC2L, RIC3, TMEM182, TCEANC, CDKL5, SLFN12L, SMG1, RREB1

Transcription factor: ZNF652 (zinc finger protein 652)
